Organism: Mus musculus
Source: miEAA, miRTarBase mature

microRNAs (1):
mmu-miR-124-3p

microRNA set: Dtx2
